sodium channel activity
Homo sapiens, miEAA, miRPathDB GO Molecular function mature

microRNAs (3):
hsa-miR-133b, hsa-miR-21-5p, hsa-miR-4710
